fatty acid biosynthetic process
Aspergillus nidulans FGSC A4, Gene Ontology annotations

The chemical reactions and pathways resulting in the formation of a fatty acid, any of the aliphatic monocarboxylic acids that can be liberated by hydrolysis from naturally occurring fats and oils. Fatty acids are predominantly straight-chain acids of 4 to 24 carbon atoms, which may be saturated or unsaturated; branched fatty acids and hydroxy fatty acids also occur, and very long chain acids of over 30 carbons are found in waxes.

Identifier: GO:0006633
Synonyms: fatty acid anabolism; fatty acid biosynthesis; fatty acid formation; fatty acid synthesis
Parent terms: is a fatty acid metabolic process; is a lipid biosynthetic process; is a monocarboxylic acid biosynthetic process
Child terms with annotated genes: unsaturated fatty acid biosynthetic process (4); fatty acid elongation (5); long-chain fatty acid biosynthetic process (10); very long-chain fatty acid biosynthetic process (6); medium-chain fatty acid biosynthetic process (1)
Aspect: biological process
Evidence codes: IBA biological aspect of ancestor; IEA electronic annotation; IMP mutant phenotype; ISA sequence alignment

Genes annotated directly (4):
- ANIA_06126 (acetyl-CoA carboxylase ACC1): involved in, IBA; IEA | acts upstream of or within, ISA PMID:9871120
- ANIA_09407 (fatty acid synthase subunit fasA): involved in, IEA | acts upstream of or within, IMP PMID:8962148; ISA PMID:8962148
- ANIA_01037 (oleate delta-12 desaturase odeA): acts upstream of or within, IMP PMID:11352908
- ANIA_09408 (tetrafunctional fatty acid synthase subunit FAS1): involved in, IEA | acts upstream of or within, IMP PMID:8962148; ISA PMID:8962148

Genes annotated directly: involved in, IEA (13):
- pkiB
- ANIA_09401 (enoyl-)
- wA
- ANIA_07880 (uncharacterized protein)
- ANIA_07873 (tetrafunctional fatty acid synthase subunit atnM)
- AN5861
- acpA (acyl carrier protein)
- pkiC
- stcK
- ANIA_05000 (hypothetical protein)
- stcJ
- ANIA_07856 (uncharacterized protein)
- ANIA_09245 (beta-ketoacyl synthase)

Genes annotated directly: involved in, IBA; IEA (14):
- afoE
- ANIA_02032 (protein pkhA)
- ANIA_03230 (protein pkfA)
- ANIA_03612 (type I polyketide synthase)
- ANIA_07071 (protein pkgA)
- ANIA_07489 (putative beta-ketoacyl synthase (Cem1))
- ANIA_09005 (type I polyketide synthase)
- ANIA_11191 (type I polyketide synthase)
- apdA
- aptA
- ausA
- easB
- orsA
- sdgA

Genes annotated directly: involved in, IBA (31):
ANIA_03386, ANIA_10690, ANIA_10169, ANIA_05373, ANIA_10005, ANIA_08620, ANIA_08910, ANIA_03273, fma-PKS, ANIA_07903, ANIA_06448, ANIA_06918, ANIA_10122, ANIA_04186, ANIA_04294, ANIA_10308, ANIA_06450, ANIA_00523, micA, afoG, ANIA_06431, ANIA_10430, ANIA_01822, ANIA_02035, ANIA_07838,
ANIA_01886, ANIA_02436, stcA, ANIA_10933, mdpG, ANIA_06791

Further genes annotated to more specific terms (10):
ANIA_06555, ANIA_06435, ANIA_06731, ANIA_07855, ANIA_08117, ANIA_04245, ANIA_04135, ANIA_07204, ANIA_00981, ANIA_01968
